Cell type: Secretory cells, NA
Species: Homo sapiens
Database: singleCellBase
Subtypes: Secretory ta
Papers: Intra-and Inter-cellular Rewiring of Human Colon during Uicerative Colitis
Tissue: NA

Markers, PMID 31348891 (36):
SPINK1, CCDC196, R18S5, RPL37A, KRT18, MUC2, COXFA4L3, RP11-392E22.12, KLK1, PIGR, EPCAM, WFDC2, MT1G, RPS2, SMIM22, ITLN1, PRDX5, RP11-66B24.2, RETNLB, CLDN7, RP4-740C4.6, TMSB10, FCGBP, LGALS4, NBEAL1,
RPL36A, SPINK4, SNHG29, CLCA1, STARD10, TERT, AGR2, GPX2, LRRC26, RPL27A, TFF3
